Gene set: IHH-4
Species: Homo sapiens
Database: Harmonizome dataset Sanger Dependency Map Cancer Cell Line Proteomics
Description: cell line derived from -666 (Catalogue of Somatic Mutations In Cancer)
Link: https://cellmodelpassports.sanger.ac.uk/passports/SIDM00600
Set type: cell line
Association: gene-cell line associations by differential expression of genes across cell lines
Measurement: protein expression by mass spectrometry

Higher abundance (99):
- NFKB2 (nuclear factor kappa B subunit 2)
- ATP6V0A2 (ATPase H+ transporting V0 subunit a2)
- PNMA1 (PNMA family member 1)
- RGS10 (regulator of G protein signaling 10)
- PTPRG (protein tyrosine phosphatase receptor type G)
- PRPF4 (pre-mRNA splicing tri-snRNP complex factor PRPF4)
- RFC4 (replication factor C subunit 4)
- ATP2A3 (ATPase sarcoplasmic/endoplasmic reticulum Ca2+ transporting 3)
- YJU2 (YJU2 splicing factor homolog)
- C19orf53 (chromosome 19 open reading frame 53)
- NME7 (NME/NM23 family member 7)
- CPS1 (carbamoyl-phosphate synthase 1)
- TNFRSF10B (TNF receptor superfamily member 10b)
- TRMT1 (tRNA methyltransferase 1)
- NOSIP (nitric oxide synthase interacting protein)
- SRPK1 (SRSF protein kinase 1)
- RPL19 (ribosomal protein L19)
- CACNA1F (calcium voltage-gated channel subunit alpha1 F)
- PRPF3 (pre-mRNA processing factor 3)
- EHD4 (EH domain containing 4)
- BICD2 (BICD cargo adaptor 2)
- LOC101928236 (uncharacterized LOC101928236)
- TSG101 (tumor susceptibility 101)
- ANPEP (alanyl aminopeptidase, membrane)
- SYF2 (SYF2 pre-mRNA splicing factor)
- RPLP0 (ribosomal protein lateral stalk subunit P0)
- LPP (LIM domain containing preferred translocation partner in lipoma)
- EIF2A (eukaryotic translation initiation factor 2A)
- HMMR (hyaluronan mediated motility receptor)
- KNSTRN (kinetochore localized astrin (SPAG5) binding protein)
- IPO4 (importin 4)
- BIRC6 (baculoviral IAP repeat containing 6)
- PLEKHG4B (pleckstrin homology and RhoGEF domain containing G4B)
- AFG2A (AAA ATPase AFG2A)
- HESX1 (HESX homeobox 1)
- GPR179 (G protein-coupled receptor 179)
- PYM1 (PYM1 exon junction complex associated factor)
- PREX1 (phosphatidylinositol-3,4,5-trisphosphate dependent Rac exchange factor 1)
- CSTB (cystatin B)
- P3H4 (prolyl 3-hydroxylase family member 4 (inactive))
- SHC1 (SHC adaptor protein 1)
- PTPN23 (protein tyrosine phosphatase non-receptor type 23)
- CSRP1 (cysteine and glycine rich protein 1)
- UAP1 (UDP-N-acetylglucosamine pyrophosphorylase 1)
- PLIN3 (perilipin 3)
- PSMC1 (proteasome 26S subunit, ATPase 1)
- HSP90AB2P (heat shock protein 90 alpha family class B member 2, pseudogene)
- UBE2T (ubiquitin conjugating enzyme E2 T)
- PDCD2 (programmed cell death 2)
- PSMD2 (proteasome 26S subunit ubiquitin receptor, non-ATPase 2)
- SOD2 (superoxide dismutase 2)
- LAMB2 (laminin subunit beta 2)
- EIF1 (eukaryotic translation initiation factor 1)
- UCK2 (uridine-cytidine kinase 2)
- PSMC2 (proteasome 26S subunit, ATPase 2)
- CIAO1 (cytosolic iron-sulfur assembly component 1)
- CEBPB (CCAAT enhancer binding protein beta)
- TSSC4 (tumor suppressing subtransferable candidate 4)
- PBK (PDZ binding kinase)
- POLR3D (RNA polymerase III subunit D)
- CUL2 (cullin 2)
- NUDT5 (nudix hydrolase 5)
- HSP90AB1 (heat shock protein 90 alpha family class B member 1)
- RANGAP1 (Ran GTPase activating protein 1)
- PNO1 (partner of NOB1 homolog)
- MAGEA4 (MAGE family member A4)
- MAGEA1 (MAGE family member A1)
- PPP1R13L (protein phosphatase 1 regulatory subunit 13 like)
- KRABD3 (KRAB domain containing 3)
- CLIC4 (CLIC family member 4)
- CACYBP (calcyclin binding protein)
- PRDM15 (PR/SET domain 15)
- DHPS (deoxyhypusine synthase)
- CDC123 (cell division cycle 123)
- CDK5R2 (cyclin dependent kinase 5 regulatory subunit 2)
- SLIT3 (slit guidance ligand 3)
- USP19 (ubiquitin specific peptidase 19)
- AFG2B (AAA ATPase AFG2B)
- FOSL1 (FOS like 1, AP-1 transcription factor subunit)
- CAPG (capping actin protein, gelsolin like)
- AHSA1 (activator of HSP90 ATPase activity 1)
- GPATCH4 (G-patch domain containing 4 (gene/pseudogene))
- EIF3K (eukaryotic translation initiation factor 3 subunit K)
- POLR2H (RNA polymerase II, I and III subunit H)
- NDC80 (NDC80 kinetochore complex component)
- DNAH8 (dynein axonemal heavy chain 8)
- SMTN (smoothelin)
- NTPCR (nucleoside-triphosphatase, cancer-related)
- DARS2 (aspartyl-tRNA synthetase 2, mitochondrial)
- ARAP1 (ArfGAP with RhoGAP domain, ankyrin repeat and PH domain 1)
- UCHL5 (ubiquitin C-terminal hydrolase L5)
- FANCD2 (FA complementation group D2)
- HSPA8 (heat shock protein family A (Hsp70) member 8)
- DNAJA1 (DnaJ heat shock protein family (Hsp40) member A1)
- RPL11 (ribosomal protein L11)
- CDC40 (cell division cycle 40)
- PAGE5 (PAGE family member 5)
- MYH11 (myosin heavy chain 11)
- EIF3C (eukaryotic translation initiation factor 3 subunit C)

Lower abundance (98):
KGD4, SLC6A3, VMA22, SCP2, BCAM, SNX30, BCKDHA, ARF5, CRYL1, EVL, RAB39A, NDUFA1, MGAT4B, CROT, YOD1, FAM3A, ADPGK, RAB6A, PTDSS2, MCCC1, PLEKHG4, NOTCH1, ABHD12, PRKAR1B, CHLSN,
RNF14, DPYD, PIK3C2A, MYO1D, PITX1, TOMM40, ATP1A2, TIMM23, KBTBD11, RALYL, COL5A1, RPN2, FKBP14, SUSD5, RPS6KA1, ACAA1, MCCC2, LYRM4, NCS1, IFITM3, VTN, TEX264, RALY, VTI1A, SLC25A10,
CCDC167, SSBP3, GDAP1, SYNGR2, HS2ST1, PCYOX1, EED, PKP2, PDHA1, PEX6, TOMM7, SFXN4, GPD1L, C2CD2L, SAMM50, P3H3, FOXRED1, TRA2A, ACE, CYP2S1, FSTL1, PIKFYVE, SLC35B2, PIGT, PBXIP1,
BDH2, SLC30A7, PTGR1, TPCN1, PIM1, ACP2, LYPLAL1, NFS1, DLG3, MMGT1, COXFA4, TLK1, GMIP, ACOX1, FAIM, ARG2, MTCH1, POLB, ARMC8, DOCK9, MTG2, PALM, RPN1
